granulocyte colony-stimulating factor receptor binding
Gallus gallus, Gene Ontology annotations

Binding to a granulocyte colony-stimulating factor receptor.

Identifier: GO:0005130
Synonyms: G-CSF receptor ligand; GC-SF receptor ligand; granulocyte colony stimulating factor receptor binding
Parent terms: is a cytokine receptor binding; is a growth factor receptor binding
Aspect: molecular function
Evidence codes: IBA biological aspect of ancestor

Genes annotated directly (1):
- CSF3 (colony stimulating factor 3): enables, IBA
